Familial Idiopathic Inflammatory Myopathy
Rattus norvegicus, Rat Genome Database disease ontology annotations

Identifier: DOID:9003997
Synonyms: idiopathic myopathy
Parent terms: is a myositis
Evidence codes: ISO sequence orthology

Genes annotated directly (2):
- Capn3 (calpain 3): ISO from ClinVar PMID:25741868
- Ptpn22 (protein tyrosine phosphatase, non-receptor type 22): susceptibility, ISO PMID:18821667
